Compounds and their targets, Probes & Drugs
Organism: Homo sapiens

PD004822: MAPK14 (biochemical pActivity 6.46)
PD004172: MAPK14 (biochemical pActivity 6.47)
GSK364507A: MAPK14 (biochemical pActivity 6.5)
PD158481: MAPK14 (biochemical pActivity 6.5); UCHL1 (inhibitor; biochemical pActivity 6.49); SIGMAR1 (biochemical pActivity 5.46)
PD095759: MAPK14 (biochemical pActivity 6.6)
PD005256: MAPK14 (biochemical pActivity 6.64); MAPK10 (biochemical pActivity 6.13)
GW702865X: MAPK14 (biochemical pActivity 6.98); TAOK1 (inhibitor; biochemical pActivity 5.79)
RO1155240-000: MAPK14 (biochemical pActivity 7.01); CSNK1D (inhibitor; biochemical pActivity 5.65); PBK (inhibitor; biochemical pActivity 5.77)
PD081199: MAPK14 (biochemical pActivity 7.12; cellular pActivity 7.84); MAPK11 (biochemical pActivity 6.6)
CK1-IN-1: MAPK14 (biochemical pActivity 7.14); CSNK1E (biochemical pActivity 7.8); CSNK1D (biochemical pActivity 7.82)
p38 MAPK-IN-1: MAPK14 (biochemical pActivity 7.17)
PD084360: MAPK14 (biochemical pActivity 7.18)
PD080871: MAPK14 (biochemical pActivity 7.2)
PD084333: MAPK14 (biochemical pActivity 7.23)
PD085068: MAPK14 (biochemical pActivity 7.26)
PD083202: MAPK14 (biochemical pActivity 7.31)
PD084181: MAPK14 (biochemical pActivity 7.34)
SB-227931: MAPK14 (biochemical pActivity 7.34)
p38 MAPK Inhibitor: MAPK14 (biochemical pActivity 7.46)
PD218669: MAPK14 (biochemical pActivity 7.52)
PD129233: MAPK14 (biochemical pActivity 7.54); MAPK9 (biochemical pActivity 5.33)
PD084198: MAPK14 (biochemical pActivity 7.6)
PD085191: MAPK14 (biochemical pActivity 7.66)
PD084506: MAPK14 (biochemical pActivity 7.68)
PD129235: MAPK14 (biochemical pActivity 7.8)
PD004611: MAPK14 (biochemical pActivity 8.0)
PD004989: MAPK14 (biochemical pActivity 8.0); MAP2K1 (biochemical pActivity 4.7)
PD080823: MAPK14 (biochemical pActivity 8.02)
TPKI-110: MAPK14 (biochemical pActivity 8.04)
PD081548: MAPK14 (biochemical pActivity 8.12)
TA-01: MAPK14 (biochemical pActivity 8.17); CSNK1D (biochemical pActivity 8.17); CSNK1E (biochemical pActivity 8.19)
PD127979: MAPK14 (biochemical pActivity 8.18; cellular pActivity 8.36)
PD084970: MAPK14 (biochemical pActivity 8.22); SGK1 (biochemical pActivity 4.5)
PD085205: MAPK14 (biochemical pActivity 8.27); LCK (biochemical pActivity 5.24)
PD082544: MAPK14 (biochemical pActivity 8.4)
PD085399: MAPK14 (biochemical pActivity 8.46)
PD083728: MAPK14 (biochemical pActivity 8.47)
PD004482: MAPK14 (biochemical pActivity 8.49)
PD082444: MAPK14 (biochemical pActivity 8.49)
PD082584: MAPK14 (biochemical pActivity 8.49)
